Organism: Homo sapiens
Source: Harmonizome dataset GO Biological Process Annotations 2015
Set type: biological process

Genes (48):
EPRS1, TARS3, SARS2, CARS1, WARS2, PPA1, PPA2, MARS1, VARS1, GATB, GARS1, DARS2, GATC, YARS1, FARSA, VARS2, DALRD3, IARS1, NARS2, EEF1E1, DARS1, FDXACB1, WARS1, AIMP2, LARS1,
AIMP1, AARS2, KARS1, SARS1, YARS2, HARS2, QRSL1, CARS2, RARS2, FARSB, AARS1, HARS1, PARS2, TARS2, MARS2, NARS1, RARS1, TARS1, FARS2, EARS2, QARS, LARS2, IARS2

Set: trna aminoacylation
The chemical reactions and pathways by which the various amino acids become bonded to their corresponding tRNAs. The most common route for synthesis of aminoacyl tRNA is by the formation of an ester bond between the 3'-hydroxyl group of the most 3' adenosine of the tRNA, usually catalyzed by the cognate aminoacyl-tRNA ligase. A given aminoacyl-tRNA ligase aminoacylates all species of an isoaccepting group of tRNA molecules. (Gene Ontology, GO_0043039)
Link: http://amigo.geneontology.org/amigo/term/GO:0043039
